Leukocytosis
Homo sapiens, Comparative Toxicogenomics Database

Identifier: MESH:D007964

Marker or mechanism genes (6):
- FLT3 (fms related receptor tyrosine kinase 3): PMID 27099147, 27725143
- IL1B (interleukin 1 beta): PMID 1884014
- KRAS (KRas proto-oncogene, GTPase): PMID 27725143
- CSF3R (colony stimulating factor 3 receptor): PMID 19620628
- NRAS (NRAS proto-oncogene, GTPase): PMID 27725143
- APC (APC regulator of Wnt signaling pathway): PMID 27725143
